GO term: oocyte development
Species: Macaca mulatta
Database: Gene Ontology annotations
Description: The process whose specific outcome is the progression of an oocyte over time, from initial commitment of the cell to its specific fate, to the fully functional differentiated cell.
Identifier: GO:0048599
Parent terms: is a germ cell development; part of oocyte differentiation
Child terms with annotated genes: oocyte growth (1); oocyte maturation (13); oocyte construction (5)
Aspect: biological process
Evidence codes: IBA biological aspect of ancestor; IEA electronic annotation

Genes annotated directly (1):
- ZGLP1 (zinc finger GATA like protein 1): involved in, IEA; IBA

Genes annotated directly: involved in, IEA (5):
- ZP3 (zona pellucida glycoprotein 3)
- NPPC (natriuretic peptide C)
- YTHDC2 (YTH N6-methyladenosine RNA binding protein C2)
- MEIOC (meiosis specific with coiled-coil domain)
- NPR2 (natriuretic peptide receptor 2)

Further genes annotated to more specific terms (17):
YTHDF2 RAB24 ZAR1L TDRD5 PABPC4L MOS EDNRA TDRD1 PABPC1L ZAR1 LSM14B TDRD6 EDN1 TDRKH KMT2D WASHC5 TDRD7
